Gene set: MP:0002644 decreased circulating triglyceride level
Species: Mus musculus
Database: Enrichr library MGI Mammalian Phenotype 2017
Set type: genes associated with a phenotype

Genes (169):
Abhd5 Acbd3 Acsl5 Adipor2 Aebp1 Ahsg Angptl3 Angptl4 Ap4e1 Apoa4 Apob Apoe Apof Apom Arhgef4 Arrdc3 Asxl1 Bag3 Barx2 Bscl2 C2ORF82 C3 Cacna1b Cap2 Cat
Cbl Ccny Cd84 Ceacam1 Cebpb Ces1g Chrm3 Cidea Cideb Cidec Cisd2 Cldn19 Clps Cmtm5 Cnot3 Crhr2 Scp2 Cyba Cyp4b1 D630045J12Rik Dclk1 Dgat1 Dgat2 Dhcr24 Diaph3
Dll1 Dnaja1 Dnajc15 Dnajc8 Dpp9 Dusp1 Elk4 Elmod1 Enam Entpd6 Fabp4 Fabp6 Fam234b Farp2 Fgf23 Foxa1 Foxo1 G6pc2 Gatm Gc Ghr Gna11 Gnas Gpam Grhl3
Grin2d Gstk1 Hells Hif1an Hnf4a Hook3 Hpn Hsd11b1 Hsd3b7 Htr2c Igfbp3 Inpp5k Inppl1 INS Insig1 Kiss1r Klb Klk14 Ldlr Lepr Lhcgr Lif Lmna Lpin2 Mark2
Mc3r Mfsd2a Mgll Mia2 Mir122 Mogat2 Mstn Mag Mysm1 Ncoa3 Ndufs1 Nkx2-3 Notch3 Nr2c2 Ntf5 Nxph4 Osm Ostm1 Pank1 Pck1 Peli1 Phyh Pik3cb Pitx3 Pla2g12b
Plin2 Pon3 Pparg Ppargc1b Ppp1r3b Ppp6c Prdx3 Pycr1 Rab5a Rimklb Rnf10 Rnf7 Scd1 Scube3 SERPINA3 Sgms2 Spp1 Sik3 Sirt7 Slc27a5 Slc46a1 Slc51a Slurp1 Snrk Snx15
Spart Srebf1 Stard10 Stx16 Tfap4 Tnf Ttc39b Tuft1 Txndc5 Ube2b Ubr1 Ucp1 Umod Ush1c Ushbp1 Wrnip1 Wwox Xbp1 Zfp704
